Organism: Homo sapiens
Source: Harmonizome dataset GWASdb SNP-Phenotype Associations
Set type: phenotype
Association: gene-phenotype associations by manual GWAS curation
Measurement: genetic association by data aggregation from genome-wide association and other genetic association studies

Genes (24):
- THADA (THADA armadillo repeat containing)
- YAP1 (Yes1 associated transcriptional regulator)
- ERBB3 (erb-b2 receptor tyrosine kinase 3)
- HMGA2 (high mobility group AT-hook 2)
- LHCGR (luteinizing hormone/choriogonadotropin receptor)
- DENND1A (DENN domain containing 1A)
- CDK2 (cyclin dependent kinase 2)
- AOPEP (aminopeptidase O (putative))
- FSHR (follicle stimulating hormone receptor)
- INSR (insulin receptor)
- VCAN (versican)
- GPC6 (glypican 6)
- ZBTB20 (zinc finger and BTB domain containing 20)
- NDFIP2 (Nedd4 family interacting protein 2)
- IFT81 (intraflagellar transport 81)
- SMAD3 (SMAD family member 3)
- PRKN (parkin RBR E3 ubiquitin protein ligase)
- ATP2A2 (ATPase sarcoplasmic/endoplasmic reticulum Ca2+ transporting 2)
- ST3GAL4 (ST3 beta-galactoside alpha-2,3-sialyltransferase 4)
- KIAA1217 (KIAA1217)
- NKAIN2 (sodium/potassium transporting ATPase interacting 2)
- FAM216A (family with sequence similarity 216 member A)
- GLI3 (GLI family zinc finger 3)
- RAD9B (RAD9 checkpoint clamp component B)

Set: ovarian cyst
Link: http://jjwanglab.org/gwasdb/gwasdb2/gwasdb2/go_trait/HP:0000138
